# nuclear protein quality control by the ubiquitin-proteasome system

Organism: Xenopus tropicalis
Source: Gene Ontology annotations
Aspect: biological process
Evidence codes: IBA biological aspect of ancestor

A protein quality control pathway that results in the breakdown of misfolded, damaged or unassembled proteins via a mechanism in which the proteins are ubiquitinated, and then targeted to nuclear proteasomes for degradation.

Genes annotated directly (1):
- klhl15 (kelch like family member 15): involved in, IBA

Identifier: GO:0071630
Synonyms: nucleus-associated proteasomal ubiquitin-dependent protein breakdown; nucleus-associated proteasomal ubiquitin-dependent protein catabolism; nucleus-associated proteasomal ubiquitin-dependent protein degradation; ubiquitin-dependent catabolism of misfolded proteins by nucleus-associated proteasome
Parent terms: is a protein quality control for misfolded or incompletely synthesized proteins; is a proteasome-mediated ubiquitin-dependent protein catabolic process; part of cellular response to misfolded protein
